GATA1 (GATA binding protein 1) (part 1 of 5)
Homo sapiens, TFLink, small- and large-scale evidence

Targets (15091):
SPICE1, VPS45, MTARC1, IK, HOXC5, HINT3, NCBP3, GEN1, CMSS1, ARB2A, GNG8, CBX1, IKBKE, PATL2, RSAD2, PPARG, ADAMTS9, ICOS, POLK, SPRY1, SPATA4, HECTD1, HIRIP3, CNGB1, CCPG1,
DIXDC1, RPS6, HELZ2, NUDT22, PPP1R35, PERCC1, CA1, GUSB, DCTN4, EID2B, CLN5, STT3A, BMPR1B, PLCH1, TASOR2, CTAGE1, CILP, APOBEC3F, GPR87, FBXO36, NUSAP1, LRRC28, NMT1, ANO6, KDM4B,
TRAF6, ZNF429, PRR5-ARHGAP8, DIO2, MYL9, CDC27, P2RX5, NECTIN3, TCL1B, ZFYVE19, ATP8B2, SERF2, SYAP1, EMD, MARCHF4, STXBP3, PABIR1, MED27, TTBK2, PFDN2, MAPK4, TM9SF2, CMIP, AFMID, CEBPD,
H2BC21, ETFRF1, SERPINB1, PSMA5, GPR176, RPL3, ITGA11, ANO9, SRGN, ETAA1, ARHGAP42, FOXL3, UEVLD, SHPK, PRR19, ZNF274, TMEM221, ADISSP, FOXL1, PTBP2, FANCD2, TECRL, GNLY, COX19, SLC25A10,
SETBP1, GOLGA4, HBG1, EIF3A, DCXR, HIP1, LACTB, COX7B2, CCDC51, VPS26B, HLX, NDST1, SUN2, C11orf98, WBP2, C10orf71, ATOSB, KCNK13, PRCP, TST, SOCS1, GLS2, IL13RA1, CXCL12, TCP11L1,
HOMER1, RB1, WDSUB1, THAP7, ELOVL2, CBX6, IFITM10, RPS8, ULK4, FAM124B, ROCK2, CYP17A1, USP20, PCBP4, ZDHHC19, GSTCD, DPH1, UFL1, ZNF311, PRIM2, RPE65, ARHGEF33, EVA1B, ASB9, GINS2,
ADGRB2, IRF2BPL, FAM171A2, DNAAF4, MVB12A, SDC1, COG8, DNAL4, UBE2C, ANGPT2, TAF2, MST1, UBQLN1, VAV1, POU3F2, CIMAP3, PEX14, TTC32, HIPK1, ATP5MC2, CA13, SZT2, RBM39, WEE1, EMC4,
SYNPO2L, ZBTB49, TEKT5, ATP1B1, PRDM16, C12orf57, TMCO6, SLC52A2, CCDC12, RUFY1, SAMD12, RNF125, MTA3, CD83, HEATR1, PHYHIP, GABPB1, ADAM8, MTCH2, HTR1E, RPS15, UCP3, IP6K2, ZFP30, GPR18,
ZNF662, C1RL, BARD1, ARHGAP24, IL33R, HOXD12, GJB7, SLC35A2, PRMT6, UNCX, RNF130, ADAM9, LRWD1, PITPNM1, SMC6, NRM, TRAF4, URGCP, MORF4L1, ZNF684, BHLHE40, NLGN1, FGF8, POLR1D, SLIRP,
PRPH2, STX16, GPN2, RTEL1-TNFRSF6B, PICALM, NEMP2, FDXACB1, IPO8, TMEM168, ROGDI, TLX3, PNPLA6, SELENOH, LINC02694, CDK13, ARNT, MAP1LC3B2, C11orf96, BNIP1, RBFOX2, MPIG6B, SAXO6, NRTN, CREB3L1, HYAL2,
WARS2, LRRC47, MLLT11, MAP2K7, TCF3, DNAJC25-GNG10, OR52H1, TTBK1, ZNF648, RGL2, KBTBD3, FARSA, ZCCHC2, GIT1, RLIG1, ATN1, HOXA9, SPR, ERCC1, LY86, ABCB7, ITPKB, MAFB, SLF2, ASDURF,
NUCB2, MARCHF10, ZNF215, PCYOX1L, VAMP3, GDF2, GTF3C1, PCDH19, CHKB-CPT1B, SPPL2A, CISD2, UBE3D, AJUBA, FAM237A, EXOC3L1, ATP9B, VCF1, MRPL10, HSPA12A, PDIA6, RASGRP2, YWHAZ, TMEM191C, TNFRSF14, TFDP2,
ANO2, TMPRSS13, CAT, PRICKLE4, CHMP7, EIF5B, HS3ST4, IST1, PPP2R1B, CCDC70, HDAC6, KLHL8, SLC44A4, ELOA, TVP23C, TMEM45A, STC2, DDX55, PEX5L, PPP4R3A, ARHGDIB, CTSS, SFXN4, PPEF2, QPCT,
NDST2, BTG2, EIF4G1, SSMEM1, SYNGR4, SORCS3, SEPTIN12, LYPLA2, CMTM4, BPIFC, IL22, CS, DYTN, PRR3, APLF, PSMD14, POLDIP2, ARVCF, BLTP2, NUP62, KCNH4, CATSPERE, CLPB, PRKCI, MYG1,
ATP5PB, PELI1, JUN, KATNB1, COLGALT2, SLC8B1, PTTG1, HEATR4, FIP1L1, PTPRA, MYPOP, EZR, ZNF350, CRCP, ZNF322, UAP1, ARAP2, NAA38, SAFB2, TTC14, GRID2IP, CNNM3, KRI1, DENND4C, MIR9-1HG,
C2CD3, RPS23, CYP2R1, AIFM1, ATAD1, ZNF574, THAP12, ZNF764, HSPH1, C4BPB, LSM14A, PNPLA2, HES2, PITPNC1, CSRNP2, SEMA3B, TIMELESS, DSP, NXF3, ZC2HC1B, HPR, AGTRAP, RCBTB2, TRIM10, PTBP1,
SMAP1, TXN2, HBS1L, NPHS1, POLL, PLEKHB1, ATP1B2, CYP4F8, GBA1, LIG1, TTLL1, WDR1, MAK, FABP6, OR10W1, CHTF18, ADAT3, NCMAP, PARN, PDLIM7, WRAP73, TRBV13, DLGAP2, ENPP3, RECQL,
KRT15, FASLG, NUDT15, STAC2, SYNCRIP, PIERCE2, WWC1, CCDC194, ERLIN2, FEM1A, ARHGAP32, CAMTA2, NTF3, ACTMAP, ZNF85, NTN1, ATP10D, FASTKD1, TMEM74, VIPR1, SFI1, SLC32A1, TMCO5A, SLC68A1, TPD52,
RGS9BP, FAM167A, CLN6, LY6G5B, SLFN12L, EPB41L1, GPX5, IGSF3, SEPTIN1, PDPR, SLC24A2, KLHL21, RAET1E, GRIN2D, ARCN1, ATL2, ZNF397, ZNF547, UQCC1, CA12, COX15, PDXDC1, SAT2, IFT43, TXNRD1,
ZNF304, ATP5F1B, ATP5MC1, AHI1, USP54, SELENOP, PCDHGA7, UVSSA, LOC730098, SRBD1, AQP10, ZNF888, ANKRD39, HUWE1, HSPA1L, DUSP11, ZNF391, HSP90AA1, ZCCHC3, FZD10, DPP7, NELFCD, AP3D1, PTH2, ZC3H18,
VSIG1, LOXL4, RIOK3, TICAM2, B4GALT1, HECTD3, PRKRIP1, UNC93A, COPG1, CHAC2, VPS13B, CBLN1, FBXL18, LSM4, ACTL6B, NKX1-2, TOPBP1, FUBP3, DNAJB6, B2M, DLG5, HSPA4L, COA3, ZNF283, DCBLD2,
EEIG1, SUMO1, NCOA4, DEPTOR, TRIML2, ADGRA2, GPC6, CCDC28A-AS1, WDR53, DNMBP, PABPN1, OLFML2A, PPM1H, BPGM, PGM5, SRPK1, ZC3H12D, GART, WNT5B, SRD5A3, SMARCA4, NPPC, RAB11FIP5, HIPK3, NDUFC2,
CFAP144, FBXL14, RNF114, LUC7L2, UGP2, PBX4, LAMA1, HSPB6, ZNF490, NETO2, ACTR3, MSTO1, COL1A1, CTDSPL2, TMEM45B, LIN28B, STAC3, CDC42EP1, TSPYL5, AIFM3, GIN1, PDCD1LG2, GSG1L, CD19, RABEP1,
PPIE, RAB20, FOSL2, IFT70B, SLC6A4, PSMB8, SDCBP, PCLAF, TCN1, LY6K, SP110, ESR1, YIPF6, PCDH9, PRMT7, SRC, ZNF318, SUSD1, DNAJC30, URI1, PLAGL1, GATA3, FOLR3, GCGR, SNAPC1,
ECT2, ANXA9, PRRT4, CATSPERZ, SRP68, RMI2, MEX3B, OSTC, PTGIR, GRAMD2B, ING1, TTC27, PLCD3, LRP8, EVL, ORAI1, DYNLRB2, RUNDC1, CRB1, UBE2V2, MIS18BP1, PSMB1, TENT4B, PLAAT2, COQ3,
RNF115, ARL16, AKAP11, SLC35E2A, AMIGO2, MSH3, KANSL1, TSC22D2, USHBP1, EMP3, MZT2A, CD3D, SULT1C4, CYP3A43, C1orf53, H1-2, C10orf55, PCDHGC3, MGAT2, TCEANC, METTL2A, DUS4L, PUF60, SMC4, FBRSL1,
CHIC2, DNAH7, ZNF497, RBMS2, AFG3L2, TMEM239, MYRIP, OR1J1, PAX8, KLK4, B4GALT2, IL15RA, POU1F1, CRLF3, GARS1, SPINK5, SHANK2, MBNL2, TOE1, CLECL1, AATF, GLB1L2, PAX2, CD164, FAM178B,
ADAMTS6, SERPINB13, HDDC2, PALB2, PLEC, LPCAT2, DCSTAMP, PHKA2, IPCEF1, NR2F2, OPLAH, SUSD4, CNTNAP2, DNAJC17, IQCF5, LIPT1, SS18, CFDP1, UBN1, GATA2, ASB3, STK17B, PAPSS2, GAK, TBC1D23,
IFIH1, UFM1, P3H1, FOXK1, SPATA21, SSUH2, ZNF426, ABTB3, TMEM222, GFOD2, DNASE1L1, GPSM3, KIF20B, MBD2, ZSCAN18, CTXN1, STON1, DPF1, ECHDC2, ZNF117, XPO6, PTCHD1, INAFM2, PPP1R21, JMJD4,
PGLYRP4, DBF4B, CCDC169, MANBAL, CXCL5, CALHM5, SNRPB, OTUD1, WDR7, ABHD13, ZNF480, RPRD2, CSKMT, ETV3, ARL5C, SPATA31D1, DYNC1LI2, PHF23, GMNC, EIF2AK4, TMEM248, SEM1, RPL38, LTF, NUDT12,
APLN, FILIP1, TMEM255A, CIART, SGK3, PLCL2, CHSY1, ZRANB3, EML4, TFAP2C, JSRP1, TAGLN2, KRTAP22-1, KRTAP10-5, MRO, LMO1, PRSS16, MYMX, TP53BP1, WWC2, CPLX2, LOXL2, FBXO30, SESTD1, ACOT2,
BCDIN3D, ARHGAP36, BBS4, PHTF1, HMGA2, GPR148, SCLT1, GOLT1B, SELENOF, GARRE1, SMIM24, USP9X, LYRM2, YBX1, CATSPERD, C12orf76, SCUBE3, TBC1D8, SPI1, INPP5A, TRIOBP, THAP5, TTC3, RAB24, CYB561D2,
UQCRFS1, SNX32, PECAM1, ZNF675, MIF, PROSER1, CHPF2, RBFOX3, MESP1, RNF145, STARD10, GALR2, ZNF527, ZCCHC10, LRRC37B, CEP85, PANK1, LSM12, ARHGEF10, CLDN7, OPN1SW, CCM2L, CFAP20, SLC60A1, DNAH6,
ATG9A, MRPL49, NDUFS8, DDX27, CACNG7, PTPRO, PLCG2, TRAV9-2, KHSRP, SLC26A9, NAA11, DCDC2, ZNF785, EQTN, KRT27, KLHL23, BRPF1, UBE2F, JAGN1, NME7, TRGV1, PSMD5, CC2D2A, KCNE5, PLA2G4C,
NSD3, RANGRF, GTPBP3, ST20, PRDM7, CHEK2, PTP4A1, RPL36A-HNRNPH2, ZDHHC2, AADACL4, SLC35B3, TRPV6, FAHD1, SDHAF3, TP53I13, TRMT10C, MBD5, PCID2, DOLPP1, COPS3, EFCAB9, ISCA2, S100A12, GSTO2, QDPR,
PLA2G4F, TBL3, PTGES3L, REEP5, WASL, KLF13, ZNF250, SLC47A1, CYB5R1, GDPD3, ZNF75A, CDC123, DXO, MRPL48, ZNF138, ERICH5, TXNL4A, HRC, UROD, TRIM62, GPR108, PDZD11, ZNF395, EDEM1, ZNF260,
ASB11, STAP1, PCDHGA3, TMEM185B, STIP1, IL18, TLCD3A, DNAJC11, CFL2, CCDC27, VSX2, MCUR1, ST13, ALG5, TTC39A, NCDN, ZNF410, MVK, COL9A2, HDAC7, ZNF532, POLQ, FOXP1, RELL1, VPS72,
UBE2E1, SMARCAL1, TBXA2R, GNAQ, NUS1, POLR3F, SPAG8, CCL3L1, SH3BP1, RDH13, EEF1D, OR5K4, GSTM1, ARMH3, DLK1, PLCH2, TLCD4-RWDD3, SLC35F5, PDE1C, BAZ1B, TTLL12, CDH6, SWSAP1, ZNF491, TPP1,
TMEM39A, FKBP4, OR1E2, REM2, VSIR, PLK2, SPRTN, ZNF121, PTGDS, SLC66A1, NTHL1, PIM3, SLC6A6, ITLN1, NAIF1, NECAB3, SRPK3, CDC37L1, LAMA4, SLAMF6, CETN3, SLC1A4, CSPG5, DNAAF1, IL2RG,
PAPPA, MAPK6, THEM4, SLC12A6, ALKBH3, SMG1, LRP12, CILP2, CENPBD1P, RINL, MED15, PPP2R5B, RAMP3, DUSP15, EIPR1, CA8, DCTN6, ERCC5, HFM1, ADAM30, TMEM219, TNFRSF10C, CHST11, CIZ1, PRKAB2,
TSPEAR, DTNBP1, PDGFRB, BATF, ALPI, PTGR3, ZSCAN9, CEACAM16, OXR1, MCEE, SRXN1, AP4E1, TRAV41, LRRC9, CYP51A1, RPL4, DYRK2, UBAP2L, DMXL1, BLOC1S1, SPTLC1, CSN2, AFP, TDH, PITPNM2,
DNPH1, PLEKHF2, CTNND1, UACA, KIAA1586, CNOT9, AP4S1, HAUS1, PI4K2B, ZSCAN22, LOX, POMZP3, ZNF804B, GSTO1, RASSF3, USP37, SCN8A, ACTRT3, BRSK2, CEMIP2, SLC39A1, CMTM8, SERPINI2, NSUN2, H3C1,
ZNF770, ZNF14, ATE1, ID1, ECE1, STAB2, TPRG1, PSMA4, TGM2, CTSZ, HBA1, SLCO1B3, ZNF567, SERTAD3, PROKR1, GLO1, SORBS3, DUSP21, SENP3-EIF4A1, LNX2, SLC8A3, STRN, AKAP9, AP5B1, MRPS21,
PPID, MAIP1, CSRNP3, PPP2R5D, REXO5, SOX9, QRSL1, LARS2, LIN37, ZCCHC7, NEDD1, CLEC4C, DNAI2, ECI1, PDPN, CNOT8, RIC8A, PRR11, TMX2, KCNJ3, NDUFB4, DDX59, ATP6V0A1, SVIP, LRRC58,
KCNQ4, FAM184A, CAPN8, DMGDH, TRPM1, TPRKB, STX4, NDUFA7, GALNTL6, MRPL55, PROCA1, PYGO2, ZBTB12, CDH24, PKDCC, LYZL1, SPTSSA, PDCD2, MAP3K10, AURKB, E4F1, TRAPPC3, CHRM1, TLE6, ANG,
SCGB2B2, PLEKHA7, DCHS2, ZMYM5, MICU2, ARHGAP1, RAB31, ATP2B1, KRCC1, HAAO, NGDN, PTK2B, VPS26C, TMSB4X, LMAN1, APOC4, LMBR1L, GABRB3, PHF1, CBLB, PTPN2, ONECUT1, BIVM-ERCC5, CFAP54, DECR2,
BIN2, ZNF718, BUD31, VPS4B, SPATA2, ANTKMT, LRIG2, ST3GAL6, LOC102724652, AMZ1, PIGT, VWC2L, SOX5, OLFM2, EXOC8, ARHGAP40, RBL1, TEX2, GBX1, BATF3, INTS4, SACK1H, OR52A1, AKNAD1, ZNF175,
CRTC2, ETS2, SCOC, OPRM1, STK35, TRAK2, RBM43, THOC2, COL4A6, CXorf58, FBXL8, CYBRD1, SIGLEC10, FGD4, EEF1AKMT4, FCHSD2, CCNK, ASS1, TRIM16L, B3GALT4, PRPF8, TSPAN15, MS4A12, TMED10, FBH1,
NAA10, NLN, PRR14L, BECN1, RFX4, TMEM127, TFPI2, ANKRD62, DHDDS, CCNYL1, CFAP58, ARAP1, FAM133A, TBC1D14, SLC22A11, KCNG3, HIC2, OXNAD1, TRPM3, MAP9, LCP1, ACOT9, RPL18A, TAX1BP1, PIN1,
HNF4G, UBE2H, DDX42, MPZL1, ULK1, HTR3C, AMPD3, NEK5, IGLV1-47, CPLX3, LDB1, MIMS1, PM20D1, PGGHG, HNRNPUL2-BSCL2, DYNLT2, NAALADL2, USP53, TFRC, LMOD2, BIRC6, CSTB, STAM, SGPP2, ZNF814,
GFPT1, SSBP3, DHFR2, RAB11FIP2, DNAI3, ATG13, FRMD6, CALML3, MPPED2, AKAP17A, RORA, TMEM150C, ZNF506, SMNDC1, DOHH, GABPA, SNTA1, PTPRN2, CDYL, NPR3, EHD4, ANKRD36C, ABHD15, LAS1L, ADRA1D,
TEX50, ELAVL2, MKI67, BDH1, CNTN2, GNL3L, SLC2A12, IP6K1, ZKSCAN1, FOXF2, HIKESHI, VMA21, NTF4, ANKMY2, CKS2, METTL3, CTDP1, HOGA1, CDCP1, SNAI2, ATP6V0E2, FOXO4, BORA, PLA2G4D, PLPP1,
USP12, MRI1, SCGB1D4, ZNF611, ITIH5, MND1, CBFA2T2, USP27X, CDHR1, CDC23, ACAD10, RAB22A, SEC23A, IL20, H1-6, DYNC2H1, U2AF1, OTUD6B, CHURC1, CCM2, EP300, TMEM126A, GPR137, GAMT, TUBB1,
C10orf53, DACT1, TRMT9B, GAR1, UFSP2, RSBN1L, GNPAT, TBC1D22B, GNB3, PRKAG1, CALY, OR1L6, RIMKLB, BFSP2, CLEC12B, DHCR7, GHRL, COLGALT1, GNAI2, CTPS1, DDX19A, C19orf47, BRD9, UBXN6, GULP1,
ATP5MF-PTCD1, PROSER3, URM1, PRDX3, KNL1, FBXO7, ARHGAP10, RAB3B, IL2RB, SLC6A17, SV2B, COPB1, RBM48, SURF6, C6orf136, C2orf72, CTTNBP2NL, MIIP, MYL12B, ATP6V1H, EPN1, PRRT2, IFI35, NCBP2AS2, CD72,
BCORL1, CMC2, CA5B, STATH, CHMP2B, METTL9, LCORL, EIF2B2, GTF2IRD2B, RAB1A, DAB2IP, RABGAP1, COX4I1, VPS37A, CFL1, ORMDL1, UBE2G2, TREX2, TDP2, RETREG2, CHST6, PSME4, GSTZ1, KCNH3, IFT56,
SP2, ZNF148, KIF2C, RPUSD4, MAP3K5, ERGIC1, ZNF134, BOD1, WNK3, NDUFV1, ANGPTL4, MAP6, ACOT11, MAML1, SF3B1, PACSIN3, ADRM1, CCDC18, LRRC73, NUP133, PIAS4, KCNJ12, NSUN6, TNS2, DERL2,
BDH2, SEC14L5, IGF1R, APH1A, RAB14, NSL1, IFNA5, MRTFA, USP36, EDF1, SCN3A, OSBPL2, RGS11, IRF5, SKIC3, RNGTT, OR6P1, PAICS, MTHFD2, NAE1, FKBP1B, NOTUM, STX1B, ATP8B4, MTBP,
ZNF239, ZNF112, TPP2, GAS7, PRAMEF2, OR2G2, PRPS2, ACTN2, TGOLN2, SEC24D, C10orf143, KLHDC9, FIBCD1, FASTKD4, OR2B11, COL4A3, CSMD1, ARL6IP1, GALT, MTERF1, ANKDD1B, SLC4A3, AVL9, MYCBP2, KYAT3,
PXDC1, FAM13B, ZNF728, ABCC1, NR1H3, TMPRSS3, RAB4B, ZC2HC1C, PSMC6, SPRR5, LONRF2, CFAP61, TNFAIP2, PSMC1, RTP3, PHAF1, FNDC11, TUBAL3, ASMTL, DCPS, ZNF302, GASK1B, HEG1, SPATA31E1, PLEKHG6,
C1GALT1, PDIA3, CAVIN2, CLDND2, CD27, DNPEP, NF1, CCDC47, PIK3R4, FRMPD2, CHMP6, MIGA1, CD1D, GFOD1, SLC25A37, MAGEA8, DNAAF10, LANCL2, TCF24, SPNS1, C1QL2, SEPTIN7, CYGB, SMG5, TUBA1B,
AUTS2, KBTBD13, PRRT1, AHSA2P, OBSCN-AS1, EMX1, ZNF687, MPDZ, ULK2, EFCAB7, OR8G2P, HINT1, CDH5, GATA4, ALOX12, RNASE2, RALY, STKLD1, IRF7, TRBV20-1, UBE2L5, TRBV7-3, RBPJ, FAM50B, TP53,
IGLV3-10, ZNF625, ANKRD53, TSPAN18, UBIAD1, TAC3, NDUFAF6, RANBP3L, GPAM, ZNF880, FOXN3, LDAH, AGAP3, RASGEF1C, TSPAN33, POLDIP3, EPRS1, PLSCR4, LLGL2, KLRC1, ABCD3, XPNPEP1, SMIM11, DCP2, BCS1L,
TUT7, L3HYPDH, NDFIP2, CTH, TTC12, FBXO9, LRRIQ4, AIF1L, NIBAN1, GCSAML, PUDP, MAMLD1, STK11IP, POU2F3, CBL, ZYG11B, OR1L8, MEAK7, NEGR1, USP13, FCHO1, WDR35, TLX1, NRXN1, LIPT2,
DPYD, C6orf120, IZUMO4, PSCA, SH3BP5, GBA2, BEST3, MAST1, VPS16, RALB, RNMT, ERLEC1, DHRS7B, SYNE3, MYO19, CLDN23, SYNGR1, MBL2, TF, CENPI, ANKRD10, CAPZB, FAM53B, THBS1, OSBPL1A,
TRBV9, PPM1B, MOAP1, ZFAND2B, LEO1, CREM, NRSN2, MACO1, HDGFL3, ARHGEF9, DHODH, ATF7IP, OXA1L, PLCZ1, CRLF1, GMPR, CRTAP, SF3A1, SLC2A2, KCNIP3, GDAP1L1, GPR180, CLCNKB, NAA30, PEX2,
CEACAM19, AAR2, IL17D, SLC45A3, RABGAP1L, ARHGEF26, CXXC5, OR6N1, ZNF438, PNPLA3, NBPF12, MAPK1, GPR161, SERP1, PHYH, TMEM51, ACSM1, HARS1, USP45, SNX9, JRKL, FAM20B, RNF217, YWHAQ, CMKLR2,
PKP4, BANF1, IFI27, DALRD3, IL12B, LRRC75A, RC3H2, AP1M1, POU3F3, METTL24, PGBD4, ZNF443, ARIH1, PAQR8, ADORA3, ZSWIM9, PSMG2, ADAMTSL3, RLF, CARM1, SYNRG, PNLDC1, RASL10A, APOD, CSRNP1,
ELMOD2, YIPF4, OTX1, ALDH6A1, ELMO3, AK6, TBCC, PAX6, GNAI1, ABCF2, LYSMD2, AFG2B, NUDT5, MINDY4B, TUBGCP5, SVBP, SIRPG, MRM3, ZNF782, TNNI3K, PLD2, CRACR2B, C1orf122, OR51B4, CEMP1,
UBE2W, CCNJ, ENTHD1, HSD3B1, FLVCR1, CDADC1, VPS35L, TUBD1, SPRY3, NWD1, PHLDB1, ATP6V0A2, BLOC1S5, HSD17B11, TDRKH, CORO2A, SLC25A1, MARK4, FAM32A, FAM81A, TMEM245, RHBDF1, ZSCAN5A, ZBTB26, FAM217B,
NDUFAF7, BACE2, CCNE2, AKAP3, BMX, PPP2R2A, ADK, NDUFA8, RYK, ULBP1, AKR1B15, TPM2, ENTPD4, NMI, TEX22, DLGAP4, SYNJ2BP-COX16, IDI2, TM7SF2, PTGR2, BCO2, PCDHB14, NDUFB1, RUNX2, MOCS1,
NT5C, POU5F1, SLCO2B1, LARP4, DRG2, RGP1, STX5, PIF1, BCL9L, TJP1, CYP2E1, ATXN2L, VMA12, BTN2A2, PCDH18, ATF2, ABTB1, LMBRD1, ADPGK, NHSL3, ANKRD23, COG7, PRR27, TBPL2, TSFM,
SDF2L1, VDAC3, CYP3A7, SNRPD2, NDRG1, PIPOX, ACBD5, ARHGEF7, DYNAP, TRBJ1-6, ZNF766, LRRC2, ATAD3B, SOAT2, MCM3, PAFAH1B3, TRMT1L, MKNK1, C2orf81, HAO2, LRRC45, KLLN, KYAT1, NAA60, MSMO1,
MPP7, ARHGAP11B, PIK3AP1, DAPK3, FRA10AC1, FITM2, HTRA2, SYTL4, MBOAT4, SLC17A7, WNT9A, OR10A4, SNX21, PRMT3, BAX, ATMIN, NDUFA6, TUBE1, CCT8, UNC5CL, EHD2, APPBP2, CNOT1, GALNT2, ADHFE1,
PFKL, RGS16, CCR9, RBM12B, NDUFAB1, FBXO11, PLEKHG3, DZIP3, IRAK3, XPA, EPHA1, CNPY2, KRIT1, LAP3, FBP1, SLC10A4, OR10H2, C20orf204, MANEA, OR52I2, FOXA2, ACP6, TXK, SPA17, CDK5,
XPOT, SACM1L, TNNC1, MRPL21, SSRP1, ATP6V1D, SPTB, CHIA, PRR4, GALE, LGI4, PRKAR1A, DISP3, GDA, CFAP107, DDX39B, GJC3, BZW1, PRPF31, RPL8, PARVB, H2BC15, BCL2L12, PURB, PARP6,
KLK1, EXT2, AASS, ZNF398, ARHGDIA, CACNA1D, DPP4, RRS1, C5orf47, FAM131A, VSTM2L, EMC6, WNT7B, MAP3K4, HMGN1, COQ10B, SNAPIN, FOXS1, ANAPC15, ADAM28, NTS, HAS1, MAP3K20, GPAT3, ZNF280A,
TMEM50A, FCHO2, USP49, RAB5A, CIRSR, ZNF667, SLC30A6, ABRAXAS1, TALDO1, LURAP1, MME, FANCG, SMARCA2, RPS28, ERI2, ZNF597, CIMIP5, CPSF4L, PLCE1, EBP, ATF4, MTX2, DHX35, ATG4D, DLX5,
SEPTIN8, PISD, PCCB, STX11, CAMKK2, KANK4, DST, DCLRE1C, FAM117A, SEMA6C, GALNT13, NCAM2, NUDT16L1, EAF1, CHORDC1, DHX8, TNN, MFSD1, DGAT2, THUMPD1, MAOA, SYTL5, ALKBH4, SYT7, PRG4,
GLDC, AFAP1L1, VIPAS39, MAP3K12, H2BC11, SRP14, ZNF100, ELP1, KIF14, RBM28, RPS3, TOX2, BTBD7, VSIG8, LSM8, AMMECR1L, PUS7L, SDHC, HLTF, ALDH4A1, TPRN, CLRN1, HYLS1, WASHC5, FOXA1,
DUSP3, GLIS3, HSD17B4, EPSTI1, HES4, MID1IP1, NOS1AP, GFM2, LRRC23, EML1, CGB1, MAFK, GTF3C5, PSMD8, TRIM29, MYH9, GRK3, CIPC, SART3, LCK, AHCYL2, CLDN20, TGFBR3L, EXOSC1, HID1,
C14orf132, FAM114A1, APOB, NEFH, C15orf40, LRRC40, OR52B2, PNO1, TBC1D10B, DENND1A, NTNG2, RRP7A, RPS10, OLAH, CYP2S1, SLC18B1, ZAP70, FJX1, CRIP2, CAPN14, NCOA1, LHFPL6, ELOC, HTR3E, NUBP2,
MMUT, ITPR2, NAA80, RELB, TOM1, CMC4, RNF144A, VAX2, TOMM20L, DARS2, PRR29, SRPRB, ABCE1, FCSK, ANGPT4, ZNF646, DDX25, UPB1, ZFYVE16, SLC27A5, CRLS1, KCTD11, ATP6V1G1, CEBPB, COA5,
TBC1D25, AOC1, APOM, PARP11, HOXB1, KLF15, XRCC3, GPR27, MAPK13, RAB3A, PXN, TMEM38B, DENND1C, PLXNA2, SMAD9, ZEB1, QPRT, PPIL1, CCDC85A, ZNF37A, PTPRE, STK17A, TLK1, ABCC3, KRT79,
MCM3AP, SMPD1, EEF2K, TMEM63C, ANKRD26, AFF3, TCAIM, RPA1, SH3RF2, CCP110, MSRB1, PLAAT1, INHA, C21orf91, SIGLECL1, ABCA5, RILPL2, AGTPBP1, TRAV18, IMPDH2, RAG1, MED17, GALNT5, B3GALT2, CUEDC2,
FSTL1, B3GNT8, HSD17B2, MIDN, MZT2B, GATC, CTSD, SECISBP2, ZCWPW2, GBF1, SPATA2L, NCAM1, PLCXD2, TFCP2L1, USP1, PRPF39, FBXO10, ODAD1, PARPBP, LRIT3, ZNF136, BRI3, BRMS1, GLB1, CLCN1,
MLYCD, TMEM184C, INTS14, TNK2, ZAR1, UQCC4, KCND3, NFX1, TRIM6-TRIM34, SULF1, NCOR1, SRM, CNBP, ZNF23, PIK3C2B, ARHGEF37, ASAH1, SOD1, RAB27B, EHBP1, ZNF407, CNKSR3, UBAC2, GDAP2, GCDH,
ZNF765, BOLA1, SHC4, RPEL1, UBP1, LAMTOR4, AGTR1, NFS1, FCRL5, HDAC4, ECHDC1, PLCB4, SMYD2, SETD1B, PDIA4, ATP5IF1, KRT8, ZMYM1, MARK3, UBXN7, HARS2, TMED8, ZFYVE21, MRPL53, CCL28,
RHOBTB3, PPP1R1C, KDELR1, IER2, JUP, AP1AR, MYO3B, GNA13, CNKSR1, BORCS6, PREX1, NMT2, CHRDL1, PHKG2, ZNF91, ATP7A, DCT, CD48, TRIM55, REEP6, AGO3, PSMD13, NFE2L2, UTP6, KIAA2013,
UBQLN4, BNIP2, TMEM107, MLH1, OSTF1, CFB, VPS18, SDC3, CLASP1, ARHGAP33, TNFRSF19, PRIMPOL, SGMS2, IRGC, OLFML2B, PPP1R16A, SRRD, HAND1, CUL4B, BCAS2, KATNA1, PRRG4, FLT4, SPDEF, SLFN14,
PIP4P2, ZNF613, HEYL, NUDT19, TCF7L2, CCDC181, TRAV40, FANCB, HSPB1, MTERF4, CEP126, CLUH, GRAMD4, HPD, MRPL20, SCUBE2, SOWAHD, ACTN3, GLB1L, E2F6, KDELR3, RASA1, SMYD1, PLPP3, PPP6R1,
DBT, ABCC8, CRYBB1, ZNF599, PUM1, ADAM22, TCL1A, SLC35H1, UBE3C, MINDY1, NTAQ1, DEFB123, TRAM1, KLF16, KIAA0586, SNPH, PARD3B, MAEA, HES3, CHMP4A, TIGD1, RAB44, UPF2, CCDC188, TAB1,
CASTOR3P, ATF7-NPFF, DKC1, GLUD1, PPEF1, GOLT1A, TRPM4, RLBP1, CPLX1, FAM193A, PITRM1, ST3GAL4, AKTIP, PALM, CD84, RPAP2, PSENEN, CCDC122, EPHX2, TGIF2, JAZF1, VMP1, FAM221A, TIMM50, POTEA,
ESD, ZSWIM4, FUT8, PRSS27, FGF13, CNOT6, MDH1, ZNF74, BSCL2, H2AJ, TEC, AP4B1, CCDC175, INVS, UBC, DNAJC2, ZNF384, RPL27, ZNF813, C12orf43, STAMBPL1, MZF1, ABCB11, VASH2, CCDC57,
GAS2L1, ZNF174, PLEKHA2, CLDND1, STK32B, CENPN, PPDPF, SMCR8, SLC4A7, NLRC3, C1QC, CD200R1, TRDJ2, ADIG, LAMB1, CRHR2, OGFOD2, TANK, DLX6, RRAS2, OVOL1, ATP6AP1L, YBEY, RHOQ, PDGFRL,
BAG6, CD36, SECTM1, SGMS1, LOXL1, FBXO42, ZBBX, DHX40, BAP1, CHGB, PLIN1, PIH1D1, TUBA1A, PPM1N, PCK2, RNASEH2B, NOP2, MUCL3, IL17B, ROBO4, TLE1, FAS, SIMC1, TRA2A, XRCC6,
STK25, DCTN3, RNF146, OSGEP, MED8, DPP9, MACROH2A1, CDKN1B, CCDC34, KRT72, AVIL, FAN1, TRDV1, RPRD1A, LRRC27, SNORC, RYR2, C8orf44, FKBP2, DYRK1B, NOTCH4, ZNF763, LRRC49, ADPRHL1, CTXN2,
VPS35, WDR4, VDAC1, RPP40, EIF2B1, PMVK, SETD5, YRDC, PSMD11, PDCD2L, LMO3, KNOP1, SMIM1, SMIM12, VPS51, GUCA1B, ITGA5, TRAP1, COL2A1, CD300LG, CWC22, RSPH3, SMURF2, DPY19L2, RNF40,
UBL4A, RPL34, SCPEP1, TCEA3, MRPL30, C9orf40, FAT3, PIGK, TAFA4, SAMD3, MED10, DHRS3, LYST, PTMA, CDT1, ZSWIM8, NTN4, SHC2, WBP4, EPM2A, SYS1-DBNDD2, DCAF12, PCSK4, MPV17L2, RIT1,
TMEM40, PSAT1, ADRB1, LRRC43, RBM14, PTPN23, RPP38, FANCE, PRND, POLR2A, MYO9B, MPC1, MBD4, PRKCH, ISCU, CCT7, AZGP1, TMEM145, SEMA3C, TERF2, SNCB, HGH1, SNX14, ALDOA, EPGN,
FBXO27, ACYP2, EOGT, SYCP1, EFHD2, HPCA, TRGV9, MPZL3, DRC3, LOC645967, CAPN6, ZNF688, MDC1, RPS4X, SMIM5, MOGS, EMCN, NDUFS2, RPS7, CIAO3, IGKV1OR2-108, POLN, TSPAN9, SLC6A5, ENPP4,
BRAT1, NDUFAF8, CELSR2, CREB3L4, MICU3, FGF3, IREB2, ACY1, CNN1, GOLGA2, FAM151A, FAM78B, TMEM115, TASP1, POLA1, ZRANB1, NAGA, RANBP10, SETDB2, GAS1, FGFBP3, DYNLT4, GOSR1, MIEF2, NFYA,
MRPL35, PABIR2, MYBPC2, SNU13, CPS1, TERT, LYVE1, FGF18, TNFAIP3, ZNF300, TRIM67, DRC4, SEMG1, WDR3, COX7B, SATB1, CDC25B, INTS11, AGXT, MORC2, LBHD1, GMEB2, PRX, TRBV5-3, FHL3,
SLC9A5, DYM, SLC4A4, KDM6A, ACAA2, MATN3, INPP1, CRBN, IL17RE, PID1, P4HA3, SLC37A2, SCN5A, ANKS6, NTPCR, CCDC13, DNMT1, MICALL1, HOOK1, TMEM154, HAPLN1, ZBTB22, PFKFB3, METTL25, IGHV6-1,
TMEM121, UBE2Q1, E2F4, AGAP6, TRADD, PHF3, TMC5, IFT80, RHOBTB2, RHBDL2, NCAN, KAT14, CHRNA3, ANKRD13B, HADHA, ZBTB40, YIPF1, C1R, NIPAL1, LSMEM1, ABCG2, DLX2, ABHD3, SRCAP, PARL,
MOSPD3, COX10, HLF, ZC3H8, COPS8, TSSK3, UCHL1, MAGEE2, KLHL38, HPGDS, CACNA2D1, ABLIM2, MCU, L3MBTL3, ZNF559, PSMA1, RBM15B, DSTYK, SACK1D, RPRM, TG, ATP6V1G2, CENPE, GSAP, NAP1L5,
ZHX3, PSMD2, RPL23, GOT2, ZNF816, ADGRF1, C4orf51, SERINC1, TRPV2, TMA7, CERKL, GNG10, MTA1, TYRO3, SH3BP2, GRSF1, ADH1A, ZNF347, DDIT3, CFAP99, EIF3D, GAD1, ARL6IP5, LSM7, KANK3,
TERB2, OGN, C8orf82, FZD7, TBX4, PIM2, CREB1, TSPYL1, SNAPC2, ESYT2, EPB41L2, SIX2, BYSL, DCTN5, CPT1B, RND2, ASTN2, THRA, EIF3E, RHOT1, MMS19, FSTL3, CYP3A5, SMC1A, NASP,
TMEM272, TRIP13, SLC44A3, ZNF621, MRPL3, ITPR3, ICE1, SLC2A3, ABHD18, IQCN, IFNAR1, ELP4, PANO1, ATP13A2, SRD5A2, PELI2, KBTBD11, AMDHD1, UGT2B10, LSG1, PPTC7, NEK4, TMEM169, SLC27A2, TUBA1C,
RABIF, TTK, ACER1, TNNI2, WIPF1, JDP2, SLC60A2, CPLANE2, ZNF652, MIEF1, KLK10, CLEC12A, TMEM52, CSF2RA, GALNS, TRIAP1, ZNF843, ANKRD36, RFPL2, HEY2, TYMP, KDM6B, DEFB132, SGPP1, BTN2A1,
FLG2, ATP6V1F, IFRD1, PRMT1, C3orf18, MYOCOS, PHF13, NACC1, GPATCH8, PDK2, SYCE1L, SLC25A3, LITAF, MAP2, ATP5MC3, MROH7, PLEKHM1, ZNF649, ZDHHC3, PTPRN, HINT2, RMDN3, CDK4, ZNF671, KBTBD12,
CHCHD7, STXBP5, EHD3, ARMCX4, GRIN1, DNAH11, CD163, RAB3C, CBX5, MRPL32, CEP76, MAX, CEP250, FLOT2, IGHE, FBLN7, MTF2, SERPING1, ASB2, ZNF79, CLCN5, TMED4, SPTSSB, NADK, PIGC,
RAPGEFL1, NARF, TBX19, FOXD3, PSMC4, MRGPRF, SUFU, TMEM164, PATZ1, OR1L1, RNF225, DHX34, TAF6L, CCNE1, MDN1, AP1S1, GXYLT1, SNRNP35, GOLM2, KIF6, YTHDF3, AKIP1, TNFRSF1A, FKBP3, LOC100505841,
NTRK2, NUTF2, GCLM, RPS6KA4, ADAM23, ARMCX5, SVIL, BEND3, SRRM5, MTMR1, PRKCQ, MRPS5, MDP1, KGD4, PAK1IP1, SLC19A1, NGB, ENAH, MYDGF, SLC35A5, CYP2U1, RCN1, CCT3, CRIP1, TGFBRAP1,
SPATS1, PAXX, ZBTB24, CDC42BPA, ABHD6, PDLIM5, NDFIP1, CNPPD1, TMEM263, NUF2, ABCB10, SMARCD1, HS6ST3, DNAAF19, SUOX, TPRG1L, STARD9, PON3, ERBB4, HMX2, DMPK, CMAS, RTL8C, ITIH2, RASA4,
CLVS2, SEL1L2, CPEB3, RPL39L, NPC1, RAB6B, MLF2, MTHFSD, CCDC159, ZNF788P, C22orf46P, FAM117B, HYDIN, CACFD1, MAT1A, NUP155, AHCYL1, P2RX1, AQP5, TTC6, VKORC1, QSOX2, GPATCH2L, ZXDA, OBSCN,
EFHC1, CACNG6, ARHGAP28, PTPA, ZFY, CTSA, G6PD, PNN, NEIL2, SEPTIN6, CCDC63, SLC39A8, DDI2, MTR, ESS2, SLC16A13, TMC4, CD63, FAM53C, C6orf62, ADAM17, RHBDF2, RUSF1, ZNF781, ADAMTSL1,
ATP8A1, SH3PXD2B, CEP350, LDHC, MAN1A2, ACAD8, MT2A, PTGS2, MANSC1, FANCL, BCL9, MTRF1L, LMX1B, DCAF16, DHRSX, PPP1R3D, SLC43A3, FFAR4, EIF2S2, PHKB, RPUSD2, EPN3, STBD1, RGS17, RBM23,
PACS2, BPI, ABHD8, ZNF470, MYCL, RAB32, NAP1L1, OAS1, BEST1, LNP1, HSD17B10, PAXIP1, ARID5A, CTNNBL1, CCR4, ZNF385A, PPP3CB, TCAF1, PGK1, RBM38, GDF6, ISL2, C7orf25, RMI1, PPP1R8,
FAH, PRR36, SNRNP27, CHD7, NKIRAS2, ASPH, MYL12A, FAM110B, CRYGC, C1QTNF9, KCTD15, CREBL2, TMTC3, RREB1, SLC26A1, AAGAB, NOL4, UNC5A, GALNT16, GDF9, PSMB3, PTGDR2, S100A11, RGS14, RNF111,
SCARA5, CCNB3, LASP1NB, ZFP69B, DLG1, CTCFL, RASA3, FOXO1, DEDD2, ATP4A, GPHA2, METTL23, PPARA, GPKOW, NDUFA11, HSD11B1L, EGR3, SIGLEC8, OTOP2, CCDC142, ANGEL2, OR5B21, CFAP298-TCP10L, ERFL, GLI2
